Organism: Canis lupus familiaris
Source: Gene Ontology annotations
Aspect: molecular function
Evidence codes: IEA electronic annotation

Genes annotated directly (2):
- HP (haptoglobin): enables, IEA
- AHSP: enables, IEA

Further genes annotated to more specific terms (3):
HBB, LOC485255, LOC609402

GO term: hemoglobin binding
Binding to hemoglobin, an oxygen carrying, conjugated protein containing four heme groups and globin.
Identifier: GO:0030492
Synonyms: haemoglobin binding
Parent terms: is a protein binding
Child terms with annotated genes: hemoglobin alpha binding (3)
